embryonic digit morphogenesis (GO:0042733)
Mus musculus, miEAA, GO Annotations indirect mature

microRNAs (134):
mmu-let-7b-5p, mmu-let-7c-5p, mmu-miR-106b-5p, mmu-miR-1192, mmu-miR-1195, mmu-miR-1199-5p, mmu-miR-122-5p, mmu-miR-124-3p, mmu-miR-1264-3p, mmu-miR-126a-5p, mmu-miR-136-5p, mmu-miR-137-3p, mmu-miR-139-5p, mmu-miR-142a-3p, mmu-miR-146a-5p, mmu-miR-146b-5p, mmu-miR-149-5p, mmu-miR-153-3p, mmu-miR-155-5p, mmu-miR-15a-5p, mmu-miR-17-5p, mmu-miR-181a-5p, mmu-miR-181b-5p, mmu-miR-181c-5p, mmu-miR-181d-5p,
mmu-miR-183-5p, mmu-miR-185-5p, mmu-miR-186-5p, mmu-miR-1896, mmu-miR-1912-3p, mmu-miR-1930-5p, mmu-miR-1948-3p, mmu-miR-1950, mmu-miR-19a-3p, mmu-miR-19b-3p, mmu-miR-1a-3p, mmu-miR-200a-3p, mmu-miR-200c-3p, mmu-miR-203-5p, mmu-miR-206-3p, mmu-miR-20a-5p, mmu-miR-210-3p, mmu-miR-222-3p, mmu-miR-23b-3p, mmu-miR-24-3p, mmu-miR-26a-5p, mmu-miR-27a-3p, mmu-miR-27b-3p, mmu-miR-297a-5p, mmu-miR-297b-5p,
mmu-miR-297c-5p, mmu-miR-3059-5p, mmu-miR-3064-5p, mmu-miR-3065-5p, mmu-miR-3082-5p, mmu-miR-3085-3p, mmu-miR-3087-3p, mmu-miR-3089-5p, mmu-miR-30e-5p, mmu-miR-324-3p, mmu-miR-329-3p, mmu-miR-337-3p, mmu-miR-339-3p, mmu-miR-340-5p, mmu-miR-343, mmu-miR-344d-3p, mmu-miR-344e-3p, mmu-miR-3470a, mmu-miR-3473a, mmu-miR-3473c, mmu-miR-34a-5p, mmu-miR-34b-5p, mmu-miR-362-3p, mmu-miR-363-3p, mmu-miR-369-3p,
mmu-miR-370-3p, mmu-miR-374b-5p, mmu-miR-374c-5p, mmu-miR-377-3p, mmu-miR-3963, mmu-miR-410-3p, mmu-miR-425-5p, mmu-miR-434-3p, mmu-miR-448-3p, mmu-miR-448-5p, mmu-miR-466d-5p, mmu-miR-466f-3p, mmu-miR-466i-3p, mmu-miR-466i-5p, mmu-miR-466k, mmu-miR-466l-3p, mmu-miR-466l-5p, mmu-miR-466q, mmu-miR-467f, mmu-miR-470-5p, mmu-miR-488-3p, mmu-miR-495-3p, mmu-miR-500-3p, mmu-miR-501-3p, mmu-miR-503-5p,
mmu-miR-511-3p, mmu-miR-5135, mmu-miR-546, mmu-miR-568, mmu-miR-615-5p, mmu-miR-654-3p, mmu-miR-669a-3-3p, mmu-miR-669a-3p, mmu-miR-669c-3p, mmu-miR-669h-3p, mmu-miR-669i, mmu-miR-669j, mmu-miR-669k-3p, mmu-miR-669o-3p, mmu-miR-675-3p, mmu-miR-680, mmu-miR-684, mmu-miR-686, mmu-miR-687, mmu-miR-690, mmu-miR-691, mmu-miR-692, mmu-miR-693-3p, mmu-miR-694, mmu-miR-712-5p,
mmu-miR-713, mmu-miR-743a-3p, mmu-miR-743b-3p, mmu-miR-758-3p, mmu-miR-7b-5p, mmu-miR-875-5p, mmu-miR-882, mmu-miR-9-5p, mmu-miR-92a-3p
